obstructive hydrocephaly
Mus musculus (genes given as human orthologs), Harmonizome dataset MPO Gene-Phenotype Associations

Link: http://www.informatics.jax.org/searches/Phat.cgi?id=MP:0000917
Set type: phenotype
Association: gene-phenotype associations from phenotyping studies of knockout mice
Measurement: association by various assays depending on phenotype

Genes (7):
RFX4 SPTAN1 RND3 SLX4 TAL2 NEK1 JAM3
